trochlear nerve formation
Canis lupus familiaris, Gene Ontology annotations

The process that gives rise to the trochlear nerve. This process pertains to the initial formation of a structure from unspecified parts. The trochlear nerve is a motor nerve and is the only cranial nerve to exit the brain dorsally. The trochlear nerve innervates the superior oblique muscle.

Identifier: GO:0021642
Parent terms: is a cranial nerve formation; part of trochlear nerve morphogenesis
Aspect: biological process
Evidence codes: IEA electronic annotation

Genes annotated directly (1):
- PHOX2A (paired like homeobox 2A): involved in, IEA
